microRNA set: inorganic diphosphate transmembrane transporter activity (GO:0030504)
Species: Mus musculus
Database: miEAA, GO Annotations indirect mature

microRNAs (4):
- mmu-miR-1971
- mmu-miR-590-3p
- mmu-miR-1981-5p
- mmu-miR-340-5p
